# RP11-615I2.7

Organism: Homo sapiens
Source: miEAA, NPInter mature

microRNAs (1):
- hsa-miR-106a-3p
